Disease: Drug-Induced Liver Disease
Species: Homo sapiens
Database: DisGeNET, all sources
UMLS: C0860207
Class: Disease or Syndrome

Score 0.3 or more (404):
ABCB1 CA3 NAT2 CYP2E1 GPT GSTM1 HLA-B MIR122 GSTT1 CYP2B6 HLA-DRB1 ABCC2 IL1B NFE2L2 NR1I2 GSTM2 TNF ALB HLA-A IL4 IL6 APOA1 CYP2C19 CYP2C9 GSTP1
HMGB1 IL1A KRT18 NR1I3 AHR APOE CPS1 CRP CYP1A2 CYP3A4 GADD45A NR5A2 HLA-DQB1 CXCL10 ABCC1 PON1 PPARA PTGS2 SLPI SOD2 SPP1 NR0B2 UGT1A9 MIRLET7B MIR192
ACTB ACTN4 ADAM8 AGT ALDH9A1 ALDOB AMBP ANXA2 ANXA6 APOH ARG1 ARNT BAX BDH1 BDKRB2 BLVRB BTD SERPING1 C3 CANX CAT SERPINA6 CDC25B CDS1 CHRM3
CKB CLU COL3A1 CP CSF3 CTNNB1 CTSE CYP2A6 CYP8B1 DBT DDB1 DHFR DLAT DSC2 E2F1 ECHS1 EIF4EBP2 CELA1 ENO1 EPHX1 ERN1 F3 ACSL1 FASN FGA
FLT1 FMO3 GC GDI1 GCLC GCLM GOT1 GPD1 GRK4 CXCL1 GSN GSR GSTA4 GSTM3 GSTM4 HADHA CFH HMOX1 HPD HPX HRH2 HSPA5 IFNA2 IFNG IGF1
IL11 IL17A IL18 IRAK1 ITPR1 JUND KNG1 KRT8 LBP LCN2 LGALS3 FADS1 LTF MAT1A DNAJB9 MDH1 ME1 MAP3K5 MMP2 MMP9 MST1 MST1R MTHFR NDUFS3 NME2
NOTCH1 PNP OGDH P4HB PAH PC PCOLCE PCYT1A PDK4 PGM1 PLAT PLG PLS3 POLG POLR2G MED1 PRKCD PRKDC PYGL PZP RASA1 RBP1 S100A11 CCL2 SHC1
SOD1 SOD3 SORD SORL1 SRP72 SULT1E1 SULT2B1 SUOX TALDO1 TBXA2R TF NR2F2 TGFBR1 TLR5 CCT3 TTR COL14A1 VEGFA VIM VWF TUBA1A IL1R2 REEP5 USP5 ACOX3
TAGLN2 PEX11A GGH WASL SELENBP1 F2RL3 RGN AIFM1 FCMR LRAT NREP ADIPOQ SLC22A8 FADS2 GSTO1 ATG5 GDA EDEM1 PUM1 PAN2 XYLB NR1H4 ABI1 NR1H3 ACTR3
AASS BPNT1 TUBB4B CAP1 PDLIM5 PNRC1 IMMT RIPK3 PARK7 CCT5 GANAB BRD4 PANX1 HACL1 SLC13A4 HAVCR1 EIF2AK1 ERLEC1 CFAP20 NOX4 IL22 TMED7 LAP3 HAO2 ATP6V1D
DHRS7 SPIN2A OCIAD1 TMEM38B ECHDC1 DNAJC12 MCCC1 COQ9 SENP2 TCTN1 UBA5 UNC93B1 MAP1LC3B SESN2 SLC10A7 TMEM164 TMEM117 DGAT2 ATOH8 CADPS2 SNX18 RDH13 SGF29 SLC25A29 MTPN
CCDC80 NFXL1 ALDH1L2 PPTC7 ZDHHC23 PTF1A H19 MALAT1 MIRLET7C MIRLET7D MIRLET7G MIRLET7I MIR100 MIR107 MIR10A MIR10B MIR1-1 MIR125B1 MIR125B2 MIR130A MIR130B MIR132 MIR141 MIR142 MIR143
MIR148A MIR149 MIR150 MIR152 MIR17 MIR18A MIR181C MIR188 MIR191 MIR193A MIR194-1 MIR19A MIR200C MIR21 MIR210 MIR217 MIR218-1 MIR22 MIR221 MIR222 MIR23A MIR23B MIR27B MIR29B2 MIR29C
MIR301A MIR30A MIR30B MIR320A MIR34A MIR34C MIR93 MIR99A SULT1C3 MIR328 MIR335 MIR337 MIR338 MIR342 MIR345 MIR367 MIR361 MIR378A MIR423 MIR362 MIR452 MIR410 MIR193B MIR497 MIR499A
MIR503 MIR505 MIR483 MIR484 MIR455 MIR33B MIR421 MIR532 MIR574 MIR589 MIR592 MIR625 MIR627 MIR629 MIR651 MIR660 CCR2 MIR766 MIR744 MIR877 MIR885 MIR1468 MIR1246 MIR1247 MIR1249
MIR1307 MIR1306 MIR1285-1 MIR1291 MIR1260A MIR1304 MIR1290 MIR1303 MIR764 MIR378C MIR1260B MIR3615 MIR4448 MIR4507 MIR151B MIR4516 MIR378I MIR3591 MIR4492 MIR1343 MIR5588 MIR5196 MIR6815 MIR6852 MIR7704
MIR4433B MIR7977 MIR1273H MIR6741

Score 0.1 to 0.3 (10):
LTB4R, CYP2A7, FTL, HBA2, HPRT1, KITLG, OAS1, OR51E2, PPARG, ABCB11

Score below 0.1, mostly text-mined (123):
- HPGDS (hematopoietic prostaglandin D synthase)
- GABPA (GA binding protein transcription factor subunit alpha)
- IL10 (interleukin 10)
- ABCB4 (ATP binding cassette subfamily B member 4)
- SLCO1B1 (solute carrier organic anion transporter family member 1B1)
- RBM45 (RNA binding motif protein 45)
- SLCO6A1 (solute carrier organic anion transporter family member 6A1)
- GSTK1 (glutathione S-transferase kappa 1)
- CDK9 (cyclin dependent kinase 9)
- UGT1A1 (UDP glucuronosyltransferase family 1 member A1)
- MS4A1 (membrane spanning 4-domains A1)
- CDH5 (cadherin 5)
- FFAR1 (free fatty acid receptor 1)
- CXCL8 (C-X-C motif chemokine ligand 8)
- SLC10A1 (solute carrier family 10 member 1)
- STAT4 (signal transducer and activator of transcription 4)
- UGT2B7 (UDP glucuronosyltransferase family 2 member B7)
- ABCC3 (ATP binding cassette subfamily C member 3)
- RIPOR2 (RHO family interacting cell polarization regulator 2)
- ABCB6 (ATP binding cassette subfamily B member 6 (LAN blood group))
- SLC17A5 (solute carrier family 17 member 5)
- KRT20 (keratin 20)
- KLHL1 (kelch like family member 1)
- SYCE1L (synaptonemal complex central element protein 1 like)
- A2M (alpha-2-macroglobulin)
- ADH1A (alcohol dehydrogenase 1A (class I), alpha polypeptide)
- PARP1 (poly(ADP-ribose) polymerase 1)
- AFM (afamin)
- ALDH1A1 (aldehyde dehydrogenase 1 family member A1)
- ARR3 (arrestin 3)
- ATR (ATR checkpoint kinase)
- BAAT (bile acid-CoA:amino acid N-acyltransferase)
- BACH1 (BTB domain and CNC homolog 1)
- KLF5 (KLF transcription factor 5)
- CASR (calcium sensing receptor)
- CDK4 (cyclin dependent kinase 4)
- COX8A (cytochrome c oxidase subunit 8A)
- CPOX (coproporphyrinogen oxidase)
- CRYZ (crystallin zeta)
- CTLA4 (cytotoxic T-lymphocyte associated protein 4)
- CXADR (CXADR cell adhesion molecule)
- CYP1A1 (cytochrome P450 family 1 subfamily A member 1)
- CYP2C8 (cytochrome P450 family 2 subfamily C member 8)
- CYP7A1 (cytochrome P450 family 7 subfamily A member 1)
- NQO1 (NAD(P)H quinone dehydrogenase 1)
- ESR1 (estrogen receptor 1)
- FABP4 (fatty acid binding protein 4)
- FABP1 (fatty acid binding protein 1)
- GEM (GTP binding protein overexpressed in skeletal muscle)
- GPX1 (glutathione peroxidase 1)
- NR3C1 (nuclear receptor subfamily 3 group C member 1)
- CXCL2 (C-X-C motif chemokine ligand 2)
- GRPR (gastrin releasing peptide receptor)
- HLA-DQA1 (major histocompatibility complex, class II, DQ alpha 1)
- HP (haptoglobin)
- HSP90AA1 (heat shock protein 90 alpha family class A member 1)
- HSPG2 (heparan sulfate proteoglycan 2)
- IL1RN (interleukin 1 receptor antagonist)
- ITGB3 (integrin subunit beta 3)
- JAK2 (Janus kinase 2)
- KIR2DS1 (killer cell immunoglobulin like receptor, two Ig domains and short cytoplasmic tail 1)
- KIR3DL1 (killer cell immunoglobulin like receptor, three Ig domains and long cytoplasmic tail 1)
- KIR3DL2 (killer cell immunoglobulin like receptor, three Ig domains and long cytoplasmic tail 2)
- SMAD2 (SMAD family member 2)
- SMAD5 (SMAD family member 5)
- MBL2 (mannose binding lectin 2)
- MT-ND6 (mitochondrially encoded NADH dehydrogenase 6)
- NFKB1 (nuclear factor kappa B subunit 1)
- ATP8B1 (ATPase phospholipid transporting 8B1)
- PLD2 (phospholipase D2)
- PLOD2 (procollagen-lysine,2-oxoglutarate 5-dioxygenase 2)
- PLXNA2 (plexin A2)
- PRKAR1A (protein kinase cAMP-dependent type I regulatory subunit alpha)
- S100A1 (S100 calcium binding protein A1)
- S100A8 (S100 calcium binding protein A8)
- S100A9 (S100 calcium binding protein A9)
- S100B (S100 calcium binding protein B)
- CCL5 (C-C motif chemokine ligand 5)
- ST6GAL1 (ST6 beta-galactoside alpha-2,6-sialyltransferase 1)
- SPG7 (SPG7 matrix AAA peptidase subunit, paraplegin)
- SSRP1 (structure specific recognition protein 1)
- STAT3 (signal transducer and activator of transcription 3)
- TGFB1 (transforming growth factor beta 1)
- TGFBR2 (transforming growth factor beta receptor 2)
- TP53 (tumor protein p53)
- TXNRD1 (thioredoxin reductase 1)
- XPO1 (exportin 1)
- RTCA (RNA 3'-terminal phosphate cyclase)
- XPR1 (xenotropic and polytropic retrovirus receptor 1)
- SOCS6 (suppressor of cytokine signaling 6)
- COX5A (cytochrome c oxidase subunit 5A)
- TGFBRAP1 (transforming growth factor beta receptor associated protein 1)
- ABCG2 (ATP binding cassette subfamily G member 2 (JR blood group))
- PTGES (prostaglandin E synthase)
- TRIM13 (tripartite motif containing 13)
- ABCC4 (ATP binding cassette subfamily C member 4 (PEL blood group))
- CPQ (carboxypeptidase Q)
- GTF2A1L (general transcription factor IIA subunit 1 like)
- STON1 (stonin 1)
- POLR3A (RNA polymerase III subunit A)
- SLCO2B1 (solute carrier organic anion transporter family member 2B1)
- TBC1D9 (TBC1 domain family member 9)
- CUX2 (cut like homeobox 2)
- SIRT1 (sirtuin 1)
- PTPN22 (protein tyrosine phosphatase non-receptor type 22)
- SLCO1B3 (solute carrier organic anion transporter family member 1B3)
- SEPSECS (Sep (O-phosphoserine) tRNA:Sec (selenocysteine) tRNA synthase)
- TLR9 (toll like receptor 9)
- CHPT1 (choline phosphotransferase 1)
- XYLT2 (xylosyltransferase 2)
- DHDDS (dehydrodolichyl diphosphate synthase subunit)
- WDR26 (WD repeat domain 26)
- ARHGAP24 (Rho GTPase activating protein 24)
- FRMD8 (FERM domain containing 8)
- AGBL4 (AGBL carboxypeptidase 4)
- IL33 (interleukin 33)
- NLRP3 (NLR family pyrin domain containing 3)
- SRXN1 (sulfiredoxin 1)
- MLKL (mixed lineage kinase domain like pseudokinase)
- STON1-GTF2A1L (STON1-GTF2A1L readthrough)
- ASPG (asparaginase)
- MIR223 (microRNA 223)
- CXADRP1 (CXADR pseudogene 1)
